Pathway: metolazone pharmacodynamics pathway
Species: Rattus norvegicus
Database: Rat Genome Database Pathway Ontology annotations
Description: The pathway of metolazone-target interaction and of the biochemical or physiological responses to drug. The drug blocks the sodium-chloride symporter and is used in the treatment of hypertension and congestive heart failure. Genetic variations can cause differences in the response of the organism to the drug.
Identifier: PW:0001927
Parent terms: is a metolazone drug pathway
Evidence codes: ISO sequence orthology

Genes annotated directly: ISO from SMPDB (33):
Aqp1, Aqp2, Aqp3, Atp1a1, Atp1a2, Atp1a3, Atp1a4, Atp1b1, Atp1b2, Atp1b3, Atp1b4, Clcnka, Fxyd2, Nr3c2, Scnn1a, Scnn1b, Scnn1g, Slc12a1, Slc12a3, Slc12a6, Slc14a2, Slc1a1, Slc22a2, Slc22a6, Slc38a4,
Slc3a1, Slc3a2, Slc6a20a, Slc7a5, Slc7a6, Slc7a7, Slc7a8, Slc7a9
